# Chromosome 6

Organism: Homo sapiens
Source: miEAA, miRBase Chromosomes mature

microRNAs (99):
- hsa-miR-3145-5p
- hsa-miR-2113
- hsa-miR-1275
- hsa-miR-4640-5p
- hsa-miR-5683
- hsa-miR-6834-3p
- hsa-miR-4645-5p
- hsa-miR-3662
- hsa-miR-548h-5p
- hsa-miR-6720-3p
- hsa-miR-1913
- hsa-miR-3135b
- hsa-miR-4643
- hsa-miR-10398-3p
- hsa-miR-6835-3p
- hsa-miR-7159-3p
- hsa-miR-3918
- hsa-miR-586
- hsa-miR-3691-5p
- hsa-miR-7161-3p
- hsa-miR-6721-5p
- hsa-miR-587
- hsa-miR-4462
- hsa-miR-6720-5p
- hsa-miR-3668
- hsa-miR-4642
- hsa-miR-548a-3p
- hsa-miR-133b
- hsa-miR-5690
- hsa-miR-5004-3p
- hsa-miR-6873-3p
- hsa-miR-3691-3p
- hsa-miR-4646-3p
- hsa-miR-4646-5p
- hsa-miR-3925-3p
- hsa-miR-12131
- hsa-miR-7111-3p
- hsa-miR-4639-5p
- hsa-miR-548ai
- hsa-miR-3934-3p
- hsa-miR-9983-3p
- hsa-miR-1236-3p
- hsa-miR-3143
- hsa-miR-1202
- hsa-miR-30c-5p
- hsa-miR-206
- hsa-miR-4647
- hsa-miR-4641
- hsa-miR-3939
- hsa-miR-30a-5p
- hsa-miR-3692-5p
- hsa-miR-4463
- hsa-miR-219a-1-3p
- hsa-miR-4466
- hsa-miR-7159-5p
- hsa-miR-7853-5p
- hsa-miR-10524-5p
- hsa-miR-6833-3p
- hsa-miR-4464
- hsa-miR-6891-5p
- hsa-miR-548b-3p
- hsa-miR-6873-5p
- hsa-miR-548u
- hsa-miR-1273c
- hsa-miR-6835-5p
- hsa-miR-588
- hsa-miR-3145-3p
- hsa-miR-1236-5p
- hsa-miR-4645-3p
- hsa-miR-10398-5p
- hsa-miR-5004-5p
- hsa-miR-4639-3p
- hsa-miR-6834-5p
- hsa-miR-6833-5p
- hsa-miR-3144-3p
- hsa-miR-30c-2-3p
- hsa-miR-4644
- hsa-miR-3692-3p
- hsa-miR-877-3p
- hsa-miR-4640-3p
- hsa-miR-6780b-5p
- hsa-miR-7161-5p
- hsa-miR-4465
- hsa-miR-4282
- hsa-miR-3934-5p
- hsa-miR-7111-5p
- hsa-miR-219a-5p
- hsa-miR-3144-5p
- hsa-miR-3925-5p
- hsa-miR-6832-3p
- hsa-miR-877-5p
- hsa-miR-5685
- hsa-miR-6780b-3p
- hsa-miR-5689
- hsa-miR-548aj-3p
- hsa-miR-6891-3p
- hsa-miR-6832-5p
- hsa-miR-30a-3p
- hsa-miR-548b-5p
